ensheathment of neurons
Homo sapiens, Harmonizome dataset GO Biological Process Annotations 2015

The process in which glial cells envelop neuronal cell bodies and/or axons to form an insulating layer. This can take the form of myelinating or non-myelinating ensheathment. (Gene Ontology, GO_0007272)

Link: http://amigo.geneontology.org/amigo/term/GO:0007272
Set type: biological process

Genes (63):
- MYOC (myocilin)
- TSC1 (TSC complex subunit 1)
- KCNJ10 (potassium inwardly rectifying channel subfamily J member 10)
- MAL (mal, T cell differentiation protein (MAL blood group))
- CNTN2 (contactin 2)
- KEL (Kell metallo-endopeptidase (Kell blood group))
- ZNF24 (zinc finger protein 24)
- MBP (myelin basic protein)
- ASPA (aspartoacylase)
- PLLP (plasmolipin)
- ADAM22 (ADAM metallopeptidase domain 22)
- HEXB (hexosaminidase subunit beta)
- EIF2B4 (eukaryotic translation initiation factor 2B subunit delta)
- MYRF (myelin regulatory factor)
- NTF3 (neurotrophin 3)
- JAM3 (junctional adhesion molecule 3)
- SERINC5 (serine incorporator 5)
- LAMA2 (laminin subunit alpha 2)
- QKI (QKI, KH domain containing RNA binding)
- TSPAN2 (tetraspanin 2)
- PARD3 (par-3 family cell polarity regulator)
- KLK6 (kallikrein related peptidase 6)
- ERBB2 (erb-b2 receptor tyrosine kinase 2)
- DAG1 (dystroglycan 1)
- LGI4 (leucine rich repeat LGI family member 4)
- PRX (periaxin)
- XK (X-linked Kx blood group antigen, Kell and VPS13A binding protein)
- ID4 (inhibitor of DNA binding 4)
- MPDZ (multiple PDZ domain crumbs cell polarity complex component)
- NF1 (neurofibromin 1)
- ARHGEF10 (Rho guanine nucleotide exchange factor 10)
- AMIGO1 (adhesion molecule with Ig like domain 1)
- MYO5A (myosin VA)
- NAB1 (NGFI-A binding protein 1)
- GAL3ST1 (galactose-3-O-sulfotransferase 1)
- LPAR1 (lysophosphatidic acid receptor 1)
- FGFR3 (fibroblast growth factor receptor 3)
- ILK (integrin linked kinase)
- NFASC (neurofascin)
- OLIG2 (oligodendrocyte transcription factor 2)
- POU3F2 (POU class 3 homeobox 2)
- SCN2A (sodium voltage-gated channel alpha subunit 2)
- TNFRSF21 (TNF receptor superfamily member 21)
- TGFB1 (transforming growth factor beta 1)
- SBF2 (SET binding factor 2)
- EIF2B5 (eukaryotic translation initiation factor 2B subunit epsilon)
- EIF2B2 (eukaryotic translation initiation factor 2B subunit beta)
- SIRT2 (sirtuin 2)
- ACSBG1 (acyl-CoA synthetase bubblegum family member 1)
- ATRN (attractin)
- NKX6-2 (NK6 homeobox 2)
- SCN8A (sodium voltage-gated channel alpha subunit 8)
- PLP1 (proteolipid protein 1)
- HES5 (hes family bHLH transcription factor 5)
- AFG3L2 (AFG3 like matrix AAA peptidase subunit 2)
- POU3F1 (POU class 3 homeobox 1)
- DHH (desert hedgehog signaling molecule)
- PPARD (peroxisome proliferator activated receptor delta)
- CLDN11 (claudin 11)
- SKI (SKI proto-oncogene)
- GJC3 (gap junction protein gamma 3)
- NAB2 (NGFI-A binding protein 2)
- EGR2 (early growth response 2)
